Organism: Homo sapiens
Source: Harmonizome dataset DGIdb Drug Targets 2026
Set type: drug
Association: protein-drug associations by data aggregation and curation
Measurement: association by data aggregation

Genes (11):
GPBAR1 CTDSP1 NR1I2 SNCA NR1H4 KAT2A VDR PLK1 MAPK1 ERBB2 NFE2L2

Gene list: LITHOCHOLIC ACID
A monohydroxy-5beta-cholanic acid with a alpha-hydroxy substituent at position 3. It is a bile acid obtained from chenodeoxycholic acid by bacterial action. (Chemical Entities of Biological Interest Ontology, CHEBI_16325)
Link: https://dgidb.org/results?searchType=drug&searchTerms=LITHOCHOLIC ACID
